Organism: Rattus norvegicus
Source: miEAA, MNDR mature

microRNAs (2):
- rno-miR-324-5p
- rno-miR-499-5p

microRNA set: myocardial ischaemia-reperfusion (I/R) injury
